Phenotype: size of nucleolus: increased (hydrogen peroxide)
Species: Saccharomyces cerevisiae S288C
Database: Saccharomyces Genome Database phenotype annotations
Parent terms: is a size of nucleolus: increased

Genes whose perturbation gives this phenotype (1):
- MAF1 (RNA polymerase III-inhibiting protein MAF1): null, classical genetics, oxidative stress-induced nucleolar size reduction is prevented in the maf1 null mutant treated with  PMID:37994551
